GO term: esophagus smooth muscle contraction
Species: Bos taurus
Database: Gene Ontology annotations
Description: A process in which force is generated within smooth muscle tissue, resulting in a change in muscle geometry. This process occurs in the esophagus. Force generation involves a chemo-mechanical energy conversion step that is carried out by the actin/myosin complex activity, which generates force through ATP hydrolysis. The esophagus is the muscular membranous segment between the pharynx and the stomach in the upper gastrointestinal tract.
Identifier: GO:0014846
Parent terms: is a gastro-intestinal system smooth muscle contraction
Aspect: biological process
Evidence codes: IEA electronic annotation; ISS sequence or structural similarity

Genes annotated directly (2):
- SULF1 (sulfatase 1): involved in, ISS; IEA
- SULF2 (sulfatase 2): involved in, IEA
